Transcription factor: PPARD (peroxisome proliferator activated receptor delta)
Species: Homo sapiens
Database: ChEA3 tissue library, colon
Content: genes co-expressed with the factor in samples of this tissue

Co-expressed genes (300):
SERINC2, MAPK3, DHRS9, RIPK3, RHOC, VILL, MGLL, TAX1BP3, RHOF, SMPD1, PLCD3, SLC9A1, SLC35C1, ARHGEF18, TTC22, IL22RA1, GDPD3, TMEM127, PACSIN2, DHDDS, PTPRH, HECTD3, B3GNT3, TJP3, MYO15B,
PNPLA2, INF2, TP53INP2, TMEM214, GBA1, SLC67A1, MISP, TNFRSF21, SCNN1A, AOC1, CLCN2, ABHD17C, TMEM54, FBLIM1, CLDN23, SIRT6, PTK6, TNIP1, PPP1R11, CNNM4, VDR, B4GALT1, LRP10, INAVA, SLC44A4,
C2CD2L, CGN, NHSL3, ANXA11, RER1, PLAC8, ATOSB, MST1R, SDCBP2, PC, TMEM164, CAPN5, MLX, HHLA2, DOK4, TOM1, PNKD, CTSZ, TICAM1, CFL1, CHMP4B, IL17RE, SLC25A23, ELF4, PLA2G4F,
CACFD1, CA4, TRIM14, UBE2A, SLC17A4, WWP2, TMEM37, IGSF9, STYK1, CLTB, GIPC1, CAPN1, ACHE, PRKCD, MINK1, TMPRSS2, TSPAN1, CAMK2N1, PLEKHA7, JUP, YIPF3, FXYD3, SH3KBP1, MMP28, LYPD8,
ZER1, GALE, MMP15, TMEM45B, PIGS, ABHD3, PRR15, TPRG1L, HPS1, TRIM31, CORO1B, TSPAN3, SRC, B4GALNT3, ABCG1, CDKN2B, CLIC5, TP53I3, FUT3, TMEM253, NHERF1, LASP1, BARX2, PPP1R14D, ZFYVE27,
CYSTM1, TMEM184A, IFNGR2, APPL2, EPS8L2, SPATS2L, CAPN2, NHERF4, SACK1E, MUC13, PTPRR, SEMA4B, LIPH, CASP7, DQX1, PCDH1, SLC35D2, TMEM63B, PLCD1, CSNK1D, PKIB, JOSD1, TOM1L2, VSIG2, BICDL2,
PRSS8, MVP, PITPNM3, C1orf116, BAIAP2L1, NR1I2, SYTL5, DAB2IP, PRDX6, ARSA, LSR, EPS8L3, BAIAP2L2, TMEM94, RECQL5, SLAMF6P1, RAB5C, BTNL8, MINDY1, TPRN, PLIN3, CCDC68, RAPGEFL1, BCAS1, MTMR11,
PGAP6, RAB5B, PDCD6IP, SLC6A9, INPP5J, ZBTB7B, PLEKHG6, LDHD, CARD10, PTPN18, SEMA4G, PTTG1IP, CHMP2A, TDP2, TFF1, ARHGAP17, SPINT1, AHCYL2, ROGDI, FA2H, SMIM5, HDHD3, MAST2, CANT1, ARHGAP27,
SCAMP2, HSD17B2, PGAP4, TMEM150B, PIGZ, PRR13, SHROOM1, SLC22A23, GTPBP2, C11orf86, CLDN7, UGP2, EFNA2, VIPR1, ZFYVE28, KLC4, TPMT, AGPAT2, GBA2, OR2S1P, LGALS9C, OPN3, MICALL2, SGK2, TRIM15,
PARP12, CREB3L1, MT-ND6, SRI, APOBR, CLRN3, RETSAT, GUCD1, ARHGAP1, CDHR2, LHFPL2, ENTPD8, CTDSP2, NOL4L, DNM2, ST14, TMEM82, MXD1, OAS1, FHIP1B, DAP, TMEM9B, GPR153, ALS2CL, FUT6,
TST, CHMP1A, QSOX1, CNPPD1, MACIR, RAB4B, PITPNM1, MON1B, ARHGEF5, NPAS2, TOR4A, CDHR5, CORO2A, S100A16, OSBPL7, CCNYL1, GUCA2A, CA12, TSPAN15, TNFRSF1A, PAPSS2, PRSS12, SERPINB6, TNK1, EEIG1,
CEACAM5, SLC20A2, EMP1, OPTN, ABCC3, CD163L1, ACVRL1, CHAD, S100A10, LRRC1, HSD11B2, FAM222B, ATP1B3, CRAT, PAQR8, IHH, CPTP, SNX9, STAT6, ETHE1, NT5C2, GORASP1, MYH14, TRANK1, GSDMB
